GO term: glomerulus morphogenesis
Species: Sus scrofa
Database: Gene Ontology annotations
Description: The process in which the anatomical structures of the glomerulus are generated and organized. The glomerulus is a capillary tuft surrounded by Bowman's capsule in nephrons of the vertebrate kidney.
Identifier: GO:0072102
Parent terms: is a anatomical structure morphogenesis; part of glomerulus development
Child terms with annotated genes: glomerulus vasculature morphogenesis (3); metanephric glomerulus morphogenesis (3)
Aspect: biological process
Evidence codes: ISS sequence or structural similarity

Genes annotated directly (1):
- MEF2C (myocyte enhancer factor 2C): involved in, ISS

Further genes annotated to more specific terms (3):
- PDGFRB (platelet derived growth factor receptor beta)
- PDGFRA (platelet derived growth factor receptor alpha)
- TCF21 (transcription factor 21)
